# metalloexopeptidase activity (GO:0008235)

Organism: Mus musculus
Source: miEAA, GO Annotations indirect mature

microRNAs (6):
mmu-miR-1903 mmu-miR-193a-3p mmu-miR-193b-3p mmu-miR-1941-5p mmu-miR-3969 mmu-miR-760-3p
